Organism: Mus musculus
Source: Gene Ontology annotations
Aspect: biological process
Evidence codes: IGI genetic interaction

Genes annotated directly (3):
- Axl (AXL receptor tyrosine kinase): acts upstream of or within, IGI with Tyro3 (negatively regulates lymphocyte activation) PMID:11452127; IGI with Mertk (negatively regulates lymphocyte activation) PMID:11452127
- Mertk (MER proto-oncogene tyrosine kinase): acts upstream of or within, IGI with Tyro3 (negatively regulates lymphocyte activation) PMID:11452127; IGI with Axl (negatively regulates lymphocyte activation) PMID:11452127
- Tyro3 (TYRO3 protein tyrosine kinase 3): acts upstream of or within, IGI with Axl (negatively regulates lymphocyte activation) PMID:11452127; IGI with Mertk (negatively regulates lymphocyte activation) PMID:11452127

Further genes annotated to more specific terms (180):
Adora2a, Anxa1, Arg1, Arg2, Ascl2, Atm, Bank1, Bcl6, Bmp4, Btk, Btla, Btn2a2, Casp3, Cbfb, Cbl, Cblb, Cd24a, Cd274, Cd276, Cd300a, Cd44, Cd69, Cd74, Cd80, Cd86,
Cdkn2a, Ceacam1, Cebpb, Clec12a, Clec4g, Clnk, Crtam, Csk, Ctla4, Ctsg, Dapl1, Dlg1, Dlg5, Dtx1, Dusp22, Dusp3, Erbb2, Fas, Fbxo38, Fbxo7, Fcgr2b, Fgl1, Fgl2, Fgr, Flt3,
Foxj1, Foxp3, Fyn, Gal, Gimap3, Gimap5, Gli3, Glmn, Gnrh1, Gpnmb, H2-Aa, Havcr2, Hfe, Hlx, Hmgb1, Hmgb3, Hspb1, Id2, Ido1, Ifnb1, Ihh, Il10, Il2, Il20rb, Il2ra,
Il4, Il4i1, Il4ra, Ildr2, Inpp5d, Irf1, Itch, Jak3, Klhl22, Lag3, Laptm5, Lax1, Lgals1, Lgals3, Lgals9, Lilrb4a, Loxl3, Lrrc32, Lst1, Lyn, Mad1l1, Mapk3, Marchf7, Mdk, Ndfip1,
Nfkbid, Nrarp, Pag1, Parp3, Pawr, Pdcd1, Pdcd1lg2, Pde5a, Peli1, Pf4, Pglyrp1, Pglyrp2, Pglyrp3, Pglyrp4, Pibf1, Pkn1, Pla2g2d, Pla2g2f, Pla2g5, Prdm1, Prdx2, Prkaa1, Prkar1a, Prnp, Ptpn11,
Ptpn2, Ptpn22, Ptpn6, Rag2, Rc3h1, Rc3h2, Rhbdd3, Ripor2, Runx1, Runx3, Samsn1, Scgb1a1, Scrib, Sdc4, Sfrp1, Sftpd, Shh, Skint2, Slc4a2, Slfn1, Smad7, Socs1, Socs5, Socs6, Sox11,
Spn, Stat5a, Tarm1, Tbc1d10c, Tbx21, Tgfb1, Tigit, Tmem131l, Tnfaip3, Tnfaip8l2, Tnfrsf13b, Tnfrsf14, Tnfrsf21, Tnfsf18, Tnfsf4, Twsg1, Tyrobp, Ufl1, Usp5, Vsig4, Vsir, Vtcn1, Xcl1, Ywhag, Zbtb7b,
Zc3h12a, Zc3h12d, Zc3h8, Zfp35, Zfp608

GO term: negative regulation of lymphocyte activation
Any process that stops, prevents, or reduces the frequency, rate or extent of lymphocyte activation.
Identifier: GO:0051250
Synonyms: down regulation of lymphocyte activation; down-regulation of lymphocyte activation; downregulation of lymphocyte activation
Parent terms: is a negative regulation of leukocyte activation; is a regulation of lymphocyte activation
Regulates: negatively regulates lymphocyte activation
Child terms with annotated genes: negative regulation of natural killer cell activation (12); negative regulation of lymphocyte differentiation (65); negative regulation of lymphocyte proliferation (87); negative regulation of T cell activation (146); negative regulation of B cell activation (35); negative regulation of immunological synapse formation (2)
